# HRAS

Organism: Homo sapiens
Source: Harmonizome dataset Pathway Commons Protein-Protein Interactions
Set type: interacting protein
Association: protein-protein associations from low-throughput or high-throughput protein-protein interaction data
Measurement: association by data aggregation

Harvey rat sarcoma viral oncogene homolog. This gene belongs to the Ras oncogene family, whose members are related to the transforming genes of mammalian sarcoma retroviruses. The products encoded by these genes function in signal transduction pathways. These proteins can bind GTP and GDP, and they have intrinsic GTPase activity. This protein undergoes a continuous cycle of de- and re-palmitoylation, which regulates its rapid exchange between the plasma membrane and the Golgi apparatus. Mutations in this gene cause Costello syndrome, a disease characterized by increased growth at the prenatal stage, growth deficiency at the postnatal stage, predisposition to tumor formation, mental retardation, skin and musculoskeletal abnormalities, distinctive facial appearance and cardiovascular abnormalities. Defects in this gene are implicated in a variety of cancers, including bladder cancer, follicular thyroid cancer, and oral squamous cell carcinoma. Multiple transcript variants, which encode different isoforms, have been identified for this gene. [provided by RefSeq, Jul 2008] (NCBI Entrez Gene Database, 3265)

Genes (470):
ABI1, ABI2, ABL2, ACTN2, ACVR1, ACVR1B, ACVR1C, ACVR2A, ACVR2B, ACVRL1, ADAP1, AFDN, AGTR1, AKAP9, AKT1, AKT2, AKT3, AMHR2, AMMECR1L, ANAPC15, ANGPT1, APBB1IP, APC, AR, ARAF,
ARAP3, ARF6, ARHGEF1, ARHGEF4, ASXL1, AURKA, BCL2, BLNK, BMP1, BMP10, BMP15, BMP2, BMP3, BMP4, BMP5, BMP6, BMP7, BMP8A, BMP8B, BMPR1A, BMPR1B, BMPR2, BRAF, BRAP, BRK1,
BTC, BTK, BTRC, C1orf35, C8orf33, CALM1, CALU, CAMK2A, CAMK2B, CAMK2D, CAMK2G, CAV1, CBL, CCDC28A, CCNB3, CCNG1, CDC25A, CDC25B, CDC25C, CDC37, CDC42, CLIP4, CNOT8, CSF2, CSF2RA,
CSF2RB, CSNK2A2, CTTN, CYFIP2, CYREN, CYTH1, CYTH2, CYTH3, DAB2IP, DDX55, DEAF1, DENND6B, DEXI, DGKZ, DLG4, DNAJC8, DOK1, DOK2, DRAP1, DUX3, DYNC1I1, EBAG9, EFNA1, EFNB1, EFNB2,
EFNB3, EGF, EGFR, EHHADH, EIF1AY, ELOF1, EPB41L4A, EPHA2, EPHB1, EPHB2, EPHB3, EPS8, ERBB2, ERBB3, ERBB4, ERBIN, EREG, ESR1, FGF1, FGF10, FGF12, FGF16, FGF17, FGF18, FGF19,
FGF2, FGF20, FGF22, FGF23, FGF3, FGF4, FGF5, FGF6, FGF7, FGF8, FGF9, FGFR1, FGFR2, FGFR3, FGFR4, FHOD1, FNTA, FNTB, FOS, FRS2, FRS3, FYN, GAB1, GAB2, GAB3,
GARIN6, GCC1, GDF1, GDF10, GDF11, GDF15, GDF2, GDF3, GDF5, GDF6, GDF7, GDF9, GDNF, GFRA1, GLIPR2, GNAI1, GNAI2, GNAI3, GNAO1, GNAZ, GNB1, GNG2, GPSM2, GRAP, GRAP2,
GRB2, GRIN1, GRIN2A, GRIN2B, GRIN2C, GRIN2D, GSN, HBEGF, HGF, HMGB2, HMGN3, HSP90AA1, HYCC2, ICMT, IFRD2, IGF1, IGF1R, IKZF3, IL2, IL2RA, IL2RB, IL2RG, IL3, IL3RA, IL5,
IL5RA, INHBA, INHBB, INHBC, INHBE, INPP5D, INPPL1, INS, INSR, INTS3, IPPK, IRAK1, IRAK2, IRS1, IRS2, ITGA6, ITGB4, ITK, ITSN1, JAK1, JAK2, JAK3, KANSL2, KDM4D, KIT,
KITLG, KL, KLB, KLF3, KRAS, KRT18, LAT, LATS2, LCK, LCP2, LEFTY1, LEFTY2, LGALS1, LGALS3, MAP2, MAP2K1, MAP2K2, MAP3K1, MAP3K4, MAP3K7CL, MAPK1, MAPK3, MAPK8, MAPKAPK3, MAPKAPK5,
MET, MSL3, MSTN, MTOR, NCAM1, NCBP3, NCK1, NCK2, NCKAP1, NEDD8, NEFL, NF1, NHERF1, NHERF2, NOC2L, NODAL, NOL7, NOP16, NOPCHAP1, NR4A1, NRAS, NRF1, NRG1, NRG2, NRG3,
NRG4, NTF3, NTRK3, OTUD6B, PAK2, PCLO, PDAP1, PDE6D, PDGFA, PDGFB, PDGFRA, PDGFRB, PDPK1, PELP1, PIK3C2A, PIK3C2B, PIK3C3, PIK3CA, PIK3CB, PIK3CD, PIK3CG, PIK3R1, PIK3R5, PIK3R6, PIM1,
PIN4, PIP5K1A, PIP5K1B, PIP5K1C, PITPNA, PLAAT4, PLCE1, PLCG1, PLCG2, POLB, PPARG, PPP1R13B, PPP2R3B, PRKCA, PRKCB, PRKCD, PRKCE, PRKCG, PRKCH, PRKCI, PRKCQ, PRKCZ, PRR15, PSMB2, PSMD4,
PTEN, PTK2, PTK2B, PTPN11, PTPN6, PTPRA, RABAC1, RABEPK, RABGEF1, RAC1, RAC2, RACK1, RAD51AP1, RAF1, RALA, RALB, RALGDS, RANBP9, RAP1B, RAP1GDS1, RAPGEF1, RAPGEF2, RASA1, RASA2, RASA4,
RASA4B, RASAL1, RASAL2, RASGRF1, RASGRF2, RASGRP1, RASGRP3, RASGRP4, RASIP1, RASSF1, RASSF2, RASSF5, RET, RGL1, RGL2, RGL4, RGS12, RGS14, RHEB, RHOA, RHOB, RHOC, RHOD, RIN1, RIN2,
RIT2, RNF115, RPL22, RPL23A, RPL29, RPL30, RPL39L, RPS28, SART3, SDC1, SDC2, SDC3, SDC4, SERTAD1, SFN, SGK1, SH3KBP1, SHC1, SHC2, SHC3, SHOC2, SLAIN2, SNRPE, SNX17, SOCS1,
SOCS3, SOS1, SOS2, SPACA9, SPANXN4, SPC24, SPHK1, SPHK2, SPRR4, SPRY2, SPTA1, SPTAN1, SPTB, SPTBN1, SPTBN2, SPTBN4, SPTBN5, SRC, SRP19, SRSF5, SRSF9, STAT1, STAT2, STAT3, STAT4,
STAT5A, STAT5B, STAT6, SUPT16H, SYNGAP1, TBC1D22B, TEK, TERF1, TGFB2, TGFB3, TGFBR1, TGFBR2, TIAM1, TLL1, TLL2, TLR2, TLR9, TMA7, TMEM252, TP53, TP73, TPR, TRIM44, TRPV1, TTC1,
TTLL7, UBC, UBD, UBE2S, VAV1, VAV2, VCY, VRK1, WASF1, WASF2, WDR5, YWHAB, YWHAE, YWHAG, YWHAH, YWHAQ, YWHAZ, ZBTB12, ZHX2, ZNF239

Link: http://www.ncbi.nlm.nih.gov/gene/3265
